PD011812
Homo sapiens, Probes & Drugs

Targets (7):
- MAPT (microtubule associated protein tau): biochemical pActivity 4.65
- RORC (RAR related orphan receptor C): biochemical pActivity 5.25
- FFP: biochemical pActivity 4.05
- HTT (huntingtin): biochemical pActivity 5.4
- MAPK1 (mitogen-activated protein kinase 1): biochemical pActivity 4.4
- KDM4E (lysine demethylase 4E): biochemical pActivity 4.55
- NPSR1 (neuropeptide S receptor 1): biochemical pActivity 4.9
